Organism: Homo sapiens
Source: MSigDB 2026.2.Hs, Human Phenotype Ontology

Members (9):
ALG14, ALG2, CASQ1, DPAGT1, GFPT1, GMPPB, ORAI1, PGAM2, STIM1

Gene list: HP_MUSCLE_FIBER_TUBULAR_INCLUSIONS
Muscle fiber tubular inclusions. Unusual regions of densely packed membranous tubules known as tubular aggregates which present as membranous inclusions, derived from membranes of sarcoplasmic reticulum and mitochondria, containing miscellaneous proteins with a variety of enzymatic activities. [https://orcid.org/0009-0006-4530-3154, PMID:15113116]
Exact source: HP:0100301
